regulation of protein serine/threonine phosphatase activity (GO:0080163)
Drosophila melanogaster, FlyEnrichr library GO Biological Process 2018

Set type: genes annotated to a Gene Ontology biological process

Genes (12):
Ste:CG33247 Ste:CG33245 Ste:CG33238 Ste:CG33246 Ste:CG33244 Ste:CG33236 Ste:CG33237 Ste:CG33242 Ste:CG33240 Ste:CG33243 Ste:CG33239 Ste:CG33241
